Disease: chronic kidney disease
Species: Rattus norvegicus
Database: Alliance of Genome Resources disease annotations
Description: A kidney failure that is characterized by the gradual loss of kidney function, present for a minimum of 3 months. CKD is classified based on cause, glomerular filtration rate (GFR) category (G2-G5), and albuminuria category (A1-A3).
Identifier: DOID:784
Synonyms: chronic kidney diseases; chronic kidney insufficiencies; chronic kidney insufficiency; chronic renal disease; chronic renal diseases; chronic renal failure
Parent terms: is a kidney failure
Child terms with annotated genes: end stage renal disease (163)
Evidence codes: IDA direct assay; IEA electronic annotation; IEP expression pattern; IMP mutant phenotype

Associated genes (82):
- Ager (advanced glycosylation end product-specific receptor): marker via orthology, IEA based on AGER (Hsa) | implicated via orthology, IEA based on AGER (Hsa)
- Agtr1a (angiotensin II receptor, type 1a): implicated via orthology, IEA based on AGTR1 (Hsa) | implicated, IMP PMID:12089373
- Agtr1b (angiotensin II receptor, type 1b): implicated via orthology, IEA based on AGTR1 (Hsa)
- Agtr2 (angiotensin II receptor, type 2): implicated, IMP PMID:12089373
- Akap12 (A-kinase anchoring protein 12): implicated via orthology, IEA based on AKAP12 (Hsa)
- Apoa4 (apolipoprotein A4): marker via orthology, IEA based on APOA4 (Hsa)
- Apoc3 (apolipoprotein C3): marker via orthology, IEA based on APOC3 (Hsa)
- Apol2 (apolipoprotein L2): implicated via orthology, IEA based on APOL1 (Hsa)
- Apol7al1 (apolipoprotein L7a like 1): implicated via orthology, IEA based on APOL1 (Hsa)
- Apol7bl1 (apolipoprotein L7b like 1): implicated via orthology, IEA based on APOL1 (Hsa)
- Apol9a (apolipoprotein L9a): implicated via orthology, IEA based on APOL1 (Hsa)
- Azgp1 (alpha-2-glycoprotein 1, zinc-binding): marker, IEP PMID:23423258 | marker via orthology, IEA based on AZGP1 (Hsa)
- Cbr1 (carbonyl reductase 1): marker, IEP PMID:25332430
- Clu (clusterin): marker, IEP PMID:24325231
- Col6a3 (collagen type VI alpha 3 chain): implicated via orthology, IEA based on COL6A3 (Hsa)
- Cpb2 (carboxypeptidase B2): implicated via orthology, IEA based on CPB2 (Hsa)
- Dgat1 (diacylglycerol O-acyltransferase 1): marker, IEP PMID:23045433
- Dgat2 (diacylglycerol O-acyltransferase 2): marker, IEP PMID:23045433
- Dnm1l (dynamin 1-like): marker, IEP PMID:27801955
- Ermp1 (endoplasmic reticulum metallopeptidase 1): implicated via orthology, IEA based on Ermp1 (Mmu)
- Fgf21 (fibroblast growth factor 21): marker via orthology, IEA based on FGF21 (Hsa)
- Fgf23 (fibroblast growth factor 23): marker, IEP PMID:20016468
- Fis1 (fission, mitochondrial 1): marker, IEP PMID:27801955
- Gp1ba (glycoprotein Ib platelet subunit alpha): marker via orthology, IEA based on GP1BA (Hsa)
- Gpx1 (glutathione peroxidase 1): implicated via orthology, IEA based on GPX1 (Hsa)
- Grp (gastrin releasing peptide): marker, IEP PMID:32192106
- Havcr1 (hepatitis A virus cellular receptor 1): marker, IEP PMID:22269876
- Hmgcr (3-hydroxy-3-methylglutaryl-CoA reductase): marker, IEP PMID:12841361
- Hp (haptoglobin): marker, IEP PMID:18569920
- Il1b (interleukin 1 beta): implicated, IDA PMID:22728154 | marker via orthology, IEA based on IL1B (Hsa)
- Il1rn (interleukin 1 receptor antagonist): implicated via orthology, IEA based on IL1RN (Hsa) | marker via orthology, IEA based on IL1RN (Hsa)
- Insr (insulin receptor): implicated, IDA PMID:22942179
- Kl (Klotho): marker via orthology, IEA based on KL (Hsa) | marker, IEP PMID:11967236
- Klk1 (kallikrein 1): implicated via orthology, IEA based on KLK1 (Hsa)
- Klk1b3 (kallikrein 1-related peptidase B3): implicated via orthology, IEA based on KLK1 (Hsa)
- Klk1c10 (kallikrein 1-related peptidase C10): implicated via orthology, IEA based on KLK1 (Hsa)
- Klk1c12 (kallikrein 1-related peptidase C12): implicated via orthology, IEA based on KLK1 (Hsa)
- Klk1c2 (kallikrein 1-related peptidase C2): implicated via orthology, IEA based on KLK1 (Hsa)
- Klk1c3 (kallikrein 1-related peptidase C3): implicated via orthology, IEA based on KLK1 (Hsa)
- Klk1c4 (kallikrein 1-related peptidase C4): implicated via orthology, IEA based on KLK1 (Hsa)
- Klk1c6 (kallikrein 1-related peptidase C6): implicated via orthology, IEA based on KLK1 (Hsa)
- Klk1c8 (kallikrein 1-related peptidase C8): implicated via orthology, IEA based on KLK1 (Hsa)
- Klk1c9 (kallikrein 1-related peptidase C9): implicated via orthology, IEA based on KLK1 (Hsa)
- Lepr (leptin receptor): implicated, IMP PMID:32390513; IMP PMID:27465994; IMP (Lepr<em2Mcwi>) PMID:27465994; 1 more
- LOC120093819 (apolipoprotein L3-like): implicated via orthology, IEA based on APOL1 (Hsa)
- Map3k7 (mitogen activated protein kinase kinase kinase 7): marker, IEP PMID:32581266
- Mas1 (MAS1 proto-oncogene, G protein-coupled receptor): marker, IEP PMID:24614509
- Mfn1 (mitofusin 1): marker, IEP PMID:27801955
- Mthfr (methylenetetrahydrofolate reductase): implicated via orthology, IEA based on MTHFR (Hsa)
- Myh9 (myosin, heavy chain 9): implicated via orthology, IEA based on MYH9 (Hsa)
- Nfe2l2 (NFE2 like bZIP transcription factor 2): marker, IEP PMID:23174956
- Nos3 (nitric oxide synthase 3): marker, IEP PMID:29018182; IEP PMID:29247650
- Nppa (natriuretic peptide A): marker via orthology, IEA based on NPPA (Hsa)
- Nppb (natriuretic peptide B): marker via orthology, IEA based on NPPB (Hsa)
- Nqo1 (NAD(P)H quinone dehydrogenase 1): implicated, IDA PMID:22227174
- Nr4a1 (nuclear receptor subfamily 4, group A, member 1): implicated, IMP PMID:24722447; IMP (Nr4a1<m1Mcwi>) PMID:24722447
- Opa1 (OPA1, mitochondrial dynamin like GTPase): marker, IEP PMID:27801955
- Pax2 (paired box 2): marker via orthology, IEA based on PAX2 (Hsa)
- Pcsk2 (proprotein convertase subtilisin/kexin type 2): implicated, IDA PMID:18039782
- Postn (periostin): marker via orthology, IEA based on POSTN (Hsa)
- Ptger2 (prostaglandin E receptor 2): implicated, IDA PMID:16871242
- Ptger4 (prostaglandin E receptor 4): implicated, IDA PMID:16871242
- Pth (parathyroid hormone): marker, IEP PMID:21826734 | implicated, IDA PMID:22517117 | implicated via orthology, IEA based on PTH (Hsa) | marker via orthology, IEA based on PTH (Hsa)
- Rbp4 (retinol binding protein 4): marker via orthology, IEA based on RBP4 (Hsa)
- Rnls (renalase, FAD-dependent amine oxidase): marker, IEP PMID:18299506
- Rtn3 (reticulon 3): implicated via orthology, IEA based on Rtn3 (Mmu)
- Sall1 (spalt-like transcription factor 1): marker via orthology, IEA based on SALL1 (Hsa)
- Shh (sonic hedgehog signaling molecule): marker, IEP PMID:24744439
- Six2 (SIX homeobox 2): marker via orthology, IEA based on SIX2 (Hsa)
- Slc19a1 (solute carrier family 19 member 1): marker, IEP PMID:21149507
- Slc19a2 (solute carrier family 19 member 2): marker, IEP PMID:21149507
- Slc19a3 (solute carrier family 19 member 3): marker, IEP PMID:21149507
- Slc34a1 (solute carrier family 34 member 1): implicated via orthology, IEA based on SLC34A1 (Hsa) | marker, IEP PMID:21826734
- Slc46a1 (solute carrier family 46 member 1): marker, IEP PMID:21149507
- Slc9a3 (solute carrier family 9 member A3): implicated, IMP PMID:24622516
- Synpo (synaptopodin): marker via orthology, IEA based on SYNPO (Hsa)
- Tert (telomerase reverse transcriptase): implicated, IDA PMID:23013219
- Tlr9 (toll-like receptor 9): implicated via orthology, IEA based on TLR9 (Hsa)
- Vcam1 (vascular cell adhesion molecule 1): marker, IEP PMID:20820841 | marker via orthology, IEA based on VCAM1 (Hsa)
- Vwf (von Willebrand factor): marker via orthology, IEA based on VWF (Hsa)
- Wt1 (WT1 transcription factor): marker via orthology, IEA based on WT1 (Hsa)
- Xdh (xanthine dehydrogenase): implicated via orthology, IEA based on XDH (Hsa) | implicated, IDA PMID:22622455

Further genes annotated to more specific terms (136):
Col1a1 Adrb2 Bnip3 Bglap Cat Bcl2 Adipoq Ccl12 Sell Cyp2c66 C6 Lpin1 Cyp2c11 Lipc Nppc Pparg Col4a4 Keap1 Nat2 Lcn2 Abca1 F2 Lep Drd1 Zmiz1
Slc9a5 Tnf Cyp2c79 Srebf2 Adipor1 Ccl2 Cyp2c12 Abcb1b Tnfrsf1b Crp Thbd Gtpbp4 Lcat Adipor2 Lrp2 Gsr Ccr5 Olr1 Il1a Cyp2c7 Tlr4 Itgb3 Fabp2 Becn1 Cyp2c13
Cyp1a1 Msc Pgf Mtor Ccl5 Ghrl Scap Ace Cd40 Hamp Apoe Casr Csf1 Cyba Cfb Mmp10 Plaur Ngf Ucp2 Insig2 Ccl3 Ctla4 Abcc3 Gckr Alb
Gstm2 Fabp1 Enpp1 Cxcr1 Itga8 Gstt1 Retn Slc22a2 Epor Cyp3a2 Ddc Cxcr2 Serpine1 Rela Icam1 Col3a1 Apoa1 Mbl2 Cybb Mmp2 Cyp2c6 Glo1 F5 Drd2 Fn1
Scaf1 Abcb1a Lpl Scarb1 Mmp1b Soat2 Cd40lg Pla2g7 Tgfb1 Edn1 Bdkrb1 Irs1 Il20 Gstm1 Fgb Tnfrsf1a Nos1 Col4a3 Fcgr2b Abcg1 Mpo Tlr2 Arg2 Abcc2 Apoc2
Chga Mlxipl Plau Tnfrsf11b Cd2ap Cpt1a Nphs1 Nr3c1 Acat1 Mmp1 Mmp3
